# Monocyte, Ovary, Granulosa cell tumor

Organism: Homo sapiens
Source: CellMarker 2.0
Tissue: Ovary
Condition: Granulosa cell tumor

Marker genes (3):
- CD14 (CD14 molecule): experiment (PMID 32814714)
- HLA-DR: experiment (PMID 32814714)
- ITGAX (integrin subunit alpha X): experiment (PMID 32814714)

Cell Ontology: CL:0000576
Papers: Ovarian granulosa cell tumor characterization identifies FOXL2 as an immunotherapeutic target. JCI insight 2020 (PMID 32814714)
